Organism: Sus scrofa
Source: Gene Ontology annotations
Aspect: biological process
Evidence codes: IBA biological aspect of ancestor; IEA electronic annotation

Genes annotated directly (5):
- BBS10 (Bardet-Biedl syndrome 10): involved in, IEA; IBA
- MKKS (MKKS centrosomal shuttling protein): involved in, IBA
- BBS12 (Bardet-Biedl syndrome 12): involved in, IEA; IBA
- PTGES3L (prostaglandin E synthase 3 like): involved in, IBA
- PET100 (PET100 cytochrome c oxidase chaperone): involved in, IBA

Genes annotated directly: involved in, IBA; IEA (4):
- DNLZ (DNL-type zinc finger)
- PTGES3 (prostaglandin E synthase 3)
- PSMG1
- TMEM35A (transmembrane protein 35A)

Genes annotated directly: involved in, IEA (5):
CLU, HSPA4, LONP1, PSMG3, RHBDF1

GO term: chaperone-mediated protein complex assembly
The aggregation, arrangement and bonding together of a set of components to form a protein complex, mediated by chaperone molecules that do not form part of the finished complex.
Identifier: GO:0051131
Synonyms: cellular chaperone-mediated protein complex assembly; protein complex assembly, multichaperone pathway
Parent terms: is a protein-containing complex assembly
